# translational elongation

Organism: Aspergillus nidulans FGSC A4
Source: Gene Ontology annotations
Aspect: biological process
Evidence codes: IBA biological aspect of ancestor; IEA electronic annotation

The successive addition of amino acid residues to a nascent polypeptide chain during protein biosynthesis.

Genes annotated directly: involved in, IEA (7):
- aspf8 (ribosomal protein P2)
- rpp1 (ribosomal protein P1)
- ANIA_01084 (translation elongation factor Tu)
- mef1
- ANIA_06700 (putative translation elongation factor eEF-3)
- ANIA_06563 (putative translation elongation factor eEF-1 subunit gamma)
- rpL3 (ribosomal 60S subunit protein L3)

Genes annotated directly: involved in, IBA; IEA (4):
ANIA_01162, ANIA_04015, ANIA_04218, hex1

Genes annotated directly: involved in, IBA (4):
ANIA_02107 ANIA_06330 ANIA_09304 ANIA_10003

Further genes annotated to more specific terms (11):
ANIA_09437, ANIA_10068, ANIA_07736, ANIA_07143, cpcB, ANIA_10769, ANIA_11227, ANIA_02063, ANIA_04616, ANIA_05721, ANIA_04530

Identifier: GO:0006414
Synonyms: translation elongation
Parent terms: is a macromolecule biosynthetic process; part of translation
Child terms with annotated genes: cytoplasmic translational elongation (10); translational frameshifting (4); mitochondrial translational elongation (2)
